Organism: Homo sapiens
Source: ChEA3 tissue library, lung
Content: genes co-expressed with the factor in samples of this tissue

Co-expressed genes (300):
HOXD11, HOXD3, FEV, C2CD4C, SULT4A1, BRME1, TMEM179, KIF1A, ANKRD63, LHX2, RIPPLY2, HOXD10, VAX2, DDX12P, SRSF10, CALR3, AC005307.3, CDCA8, TROAP, OR10AE3P, AC006486.9, RP11-474G23.1, ATXN7L2, HNRNPA2B1, HAPLN2,
RTEL1, RAD54L, RP11-49P4.7, AURKB, DDN, CTD-2139B15.1, GBX2, RP11-22B23.1, PITX3, EZH2, RAD51AP1, DNAJC11, H2BC13, GPHN, AC145212.1, AC006538.4, CDH22, CDCA3, RP11-109L13.5, KIF5A, CTPS1, KCNQ2, FANCA, KIF4B, CHTF18,
SMG5, RP11-96L14.8, ACAD9, OR8B9P, KHDC4, KIFC1, RCC1, RP11-475E11.9, AC093838.4, UNCX, RBM15, DAP3, MSH2, WDR70, DHX37, MCM3, RFC5, LRPPRC, WDR4, CACNA1B, ADRA2C, HJURP, LHFPL4, ISYNA1, C1QL4,
CTB-60B18.22, PTCD3, ZNRF2P3, KLF2P3, H2AC11, SNAP25, H3C8, BOLA2P1, NCAPD3, WDR62, GATA4, RRP7BP, H2AC10P, AF131216.1, CEP85, SACK1D, NOP2, PRDM13, TCF15, DDX11, PCDH8, RP5-862P8.3, EXOSC3, ZNF775, NASP,
DLL3, MAP3K14, AC009336.19, DLX2, GARIN5A, CTB-14A14.2, RPS6KB2, H2BC7, CT62, H2AC3P, FANCG, SRSF2, VSIG8, RP11-77K12.1, MYO19, DAMA-236L13.20, KCNK15, ABCC11, PPAN, CCDC137, UFSP1, C19orf81, WT1, NRG2, CCR10,
LNP1, HCG4P5, SCRT1, ANAPC7, SINHCAF, RBM19, PUS7, UBE2S, USP39, MYBBP1A, ACTL6B, PANK4, PAX3, AC004987.10, DNMT1, RP11-262H14.5, PPAT, RBM39, RMND1, IGHMBP2, TAF13, MELK, H1-10, ID3, AC018712.2,
UBE2QL1, DBF4B, PEX14, DDX27, TAF15, HOXC10, INCENP, TCHH, ADGRF3, BUB1, AJM1, GAPDH, MECR, ST7L, RFC3, CROCCP2, FSD1, FZR1, H2BC4, TEKT4P2, PPM1E, KCTD13, TAF2, SART3, UBE2T,
NCAPG2, UBE2C, SYCP2L, RP11-977G19.10, DLGAP3, ADAM22, ANP32E, KLF14, HOXA11, H1-0, SYT6, SAFB, CDK11B, CCDC142, CDCA2, PMS2P4, RNGTT, XXBAC-BPG246D15.9, RRM2, EMG1, PSMD1, CKS1B, FOXL2, PRKDC, TRAIP,
SEMA6C, DCUN1D4, NDOR1, PMS2P1, ISL2, CRH, H4C16, TRIM37, CDK5R2, GAL3ST3, IQGAP3, UNC93B4, NPY, PAXBP1, NUP43, POLE, SLC45A1, SFPQ, GJB7, POLR2D, RPS21, FBF1, CDC6, IFT80, RP13-672B3.2,
DISP3, ITFG2, POLR2A, HOXD13, H2BC15, RP1-169K13.3, TRMT11, MCM7, HNRNPM, RP11-1021N1.1, FAM117A, FAM43B, HES6, ODF2, TBX1, ZNF786, SLC29A1, PRPF38B, NOP58, RP11-33B1.1, CDK8, TEAD4, CDX2, H4C3, FAM86GP,
GRIK3, FOXN4, CIP2A, LIG1, KBTBD11, ERI3, MCIDAS, DNAAF19, BEX1, MSH6, PKMYT1, CLNS1A, PHF20, ARHGAP33, ARHGEF39, EXOSC10, PUS1, CDC45, MAGOHB, NAGS, TCEAL5, ATF5, DDX31, HNRNPC, NOC2L,
FOXJ3, GPR19, TOE1, RAB39A, TFAP2A, RP11-53M11.5, FIGNL2, CHRNB2, CBX1, NOM1, ILF3, TEDC1, SYP, MAT2A, PHOSPHO2, C21orf58, PPP6R3, PDSS1, ABCF1, OTP, PROX1, TRIM9, BARX1, HNRNPAB, RP1-34B20.21

Transcription factor: HOXD9 (homeobox D9)
